GO term: calcium ion import across plasma membrane
Species: Nakaseomyces glabratus CBS 138
Database: Gene Ontology annotations
Description: The directed movement of calcium ions from outside of a cell, across the plasma membrane and into the cytosol.
Identifier: GO:0098703
Synonyms: calcium ion import into cell; calcium ion uptake into cell
Parent terms: is a calcium ion import; is a calcium ion transmembrane import into cytosol; is a inorganic cation import across plasma membrane; is a calcium ion import into cytosol
Aspect: biological process
Evidence codes: IEA electronic annotation

Genes annotated directly (3):
- CCH1 (calcium channel protein CCH1): acts upstream of or within, IEA
- MID1 (Mid1p): acts upstream of or within, IEA
- CAGL0E05940g: acts upstream of or within, IEA
